Set: LINC02223
Species: Homo sapiens
Database: Enrichr library lncHUB lncRNA Co-Expression
Set type: genes whose expression correlates most with the named gene across public RNA-seq samples
Resource: https://amp.pharm.mssm.edu/lnchub/

Genes (100):
ACER1 ACTL6B ACTR3B ADAM7 AMDHD2 ANGPTL2 ANKRD54 ASPRV1 ATP6V1E1 ATP6V1F BASP1 CDK5 CDSN COPS8 CORO7 CORO7-PAM16 CTU2 DEXI EN2 ENTHD1 FAM186A FAM50A FAM81A FAM9C FMO1
GDAP1L1 GNPDA1 GOLGA7B GPR143 GPR150 GPR85 GSX1 GYPC HEY1 HRK KIAA0930 KPLCE KPRP KRT2 LCE1A LCE1B LCE1C LCE1D LCE1E LCE1F LCE2A LCE2B LCE2C LCE2D LCE4A
LCE6A LINGO1 LORICRIN MFSD12 MLST8 MRGPRX4 MRPS11 NEU2 NKPD1 NOL12 NRG2 OMG OR2C3 PARVB PHACTR1 POLR2F PRDM7 PRDM9 PRY PRY2 PSG4 PSG9 PSORS1C1 RAB32 RILPL1
RLBP1 SAMM50 SHC3 SLC35F1 SLC7A7 SNCA SPATS1 SPIN2B STRIP2 SYNGR1 TAFA5 TANGO2 TBC1D7 TDRD3 TIMP1 TM4SF19 TM4SF19-DYNLT2B TUBB2A UBAP1L UQCC4 VGF VPS33B VWC2L ZC3H11D ZNF622
